# SF295

Organism: Homo sapiens
Source: Enrichr library DepMap WG CRISPR Screens Sanger CellLines 2019
Set type: genes whose CRISPR knockout reduces the fitness of a cancer cell line
Resource: https://depmap.org/

Genes (804):
COQ4, COX7C, RPP25L, EHMT2, MRPL48, FCGR1A, GET4, FOSL1, NDUFA13, KLF16, RALBP1, PRDM10, DROSHA, MRPL21, IPO9, NARS2, GTF3C3, NDUFV2, ATP5MGL, GPATCH1, NOLC1, AMY1B, POU5F1, PTK2, HPCAL1,
MRPS23, ADNP, CSTA, PRRC2A, MRPL42, COX16, STN1, UBE2G2, TFB2M, COXFA4, MICOS10, RTEL1, DDX11, ISY1-RAB43, TYRO3, RIC1, RAB1A, FURIN, ACAD9, KIF20A, DNAJC11, MTIF2, GML, PGS1, COP1,
FDXR, KCNJ9, BORA, USP8, NDUFAF4, MRPL55, LEMD3, ARTN, TAFAZZIN, LAGE3, KRTAP4-8, DNLZ, HLA-A, MMS19, ELK1, NAA25, CYC1, CCNC, RRP36, TRNAU1AP, SLC31A1, PA2G4, CDIPT, CMTR1, H4C11,
LARP1, SKAP2, TM9SF3, DHX33, TMEM126B, VCF1, IL31RA, TAF13, TADA3, TSC22D2, SCAF1, BAZ1B, PRAMEF22, COA5, ATAD2, ATP5PD, YY1, UFM1, MAP3K7, MCAT, MTO1, NRDC, VPS16, CPAP, CNOT9,
MRPS18A, YWHAZ, ITGB5, NDUFS2, UBIAD1, NDUFAF3, COX4I1, TAMM41, SYVN1, TAF5, ISCA2, RAB18, MIS18BP1, TAF5L, DNAJC9, NAA38, COA7, WDR24, RGP1, PSMG1, DDX3X, MPHOSPH6, CNOT1, PPIE, KDM1A,
MTFMT, COX11, GPX4, MRPS5, NDUFB4, BAK1, VEZT, NFE2L2, MRPL1, COG1, NOP53, CDK6, DMAC1, FAM204A, GPHRA, COX10, AIFM1, TWNK, TEFM, SSX4B, GAB1, COX5A, BRPF1, COA3, ACTR8,
CWF19L1, NSMCE4A, COX19, MRPL54, HSPD1, COG3, PFDN5, RPS19BP1, PRAC1, NOC3L, ANXA8L1, INTS5, CSTF1, SCAP, NRBF2, RAD9A, USP36, MBTD1, RICTOR, MRPL12, ORC5, MRPL19, PANX3, GPR61, C19orf53,
ATP5F1B, WNT6, MED26, MRPS28, FAM50A, ARMC5, VRK1, MRPS24, TFG, TRIM61, PSAT1, TAS2R46, KRT81, SURF4, ELP5, RFC1, SFSWAP, IFT81, NDUFC2, TRAPPC13, ZRANB2, DNM1L, SRPRB, NFU1, AHR,
TFB1M, MRM2, TPRKB, OSBP, DPAGT1, EXOC7, POLR1D, ARPC3, MRPS25, ZBTB41, PAX1, SOX30, MOCS3, MRPL30, ZFP42, TUBB2B, POLG, DHX35, PGK1, TSR3, OTUD5, NACA, FECH, HNRNPA2B1, LLPH,
PABPC1L2B, GTF2H4, TSEN34, ADCK2, COX5B, FAM25A, QRSL1, MRPL39, DCAF17, GADD45GIP1, CHORDC1, ODR4, GEMIN2, MRPS33, INO80B, WDR46, SUB1, MPHOSPH8, HSF2, LIG1, MET, MRPL3, PPP1R15B, ELP2, ARNT,
URM1, NDUFAB1, GET1, PAXBP1, DCLRE1B, EIF4G2, MLST8, DNAAF10, LARS2, NOTCH2NLA, NSMCE3, NDUFS7, MRPL27, METTL3, SREBF1, PDE4DIP, SEPSECS, THG1L, GAR1, AOAH, UBC, UQCRC1, MTRFR, PYURF, SSBP1,
SLIRP, TAF1D, NOP9, ORC3, LRTM1, MRPL52, MRPL41, TFAM, NDUFB5, LENG8, TMEM242, MRPL24, ASH2L, VPS13D, PSMD8, KTI12, EIF3K, FAM86C1P, VHL, MBTPS1, MRPL22, TIMM29, MRPL4, CENPT, GTF3C4,
LHFPL4, GRIK5, MTPAP, AKT1, ATAD5, DPY30, ACTR3, WDR55, RPN2, COQ7, NXF1, H3C15, COG2, USP7, CKAP2, RPL36AL, RTCB, RNF31, NDUFA3, FMC1-LUC7L2, AHCYL1, EIF4G1, E2F3, GFER, CISD1,
MRPS12, MRGBP, TEN1, ZNF593, GTF2IRD2B, MED15, TUFM, RPUSD4, RNF103-CHMP3, SOD2, MED12, ESCO2, LCE3D, CEBPD, MRPL40, TBCE, AARS2, CPSF4, RPRD1B, ARMC1, TRIM37, ARFRP1, GNB1L, MRPL13, DHPS,
ARPC2, NDUFA9, SHQ1, NDUFS8, NOP2, KCNJ14, PTMS, GTPBP8, RPL10, XRN1, DPY19L4, MRPL53, DDX1, CCDC86, COG6, DMRTC1, VBP1, ARHGEF5, MYH9, SNRPA, PSMG2, FAM168A, NELFA, SMG7, CYFIP1,
MED23, NDUFV1, HSCB, COPS3, TADA1, BRAT1, HNRNPM, MIPEP, ANKRD34C, CYB5B, PELO, UQCRQ, NSUN4, LIMS4, TADA2B, MIA2, NDUFB8, H2AB3, CRLS1, SCARF1, COMMD3, UTP23, GATA6, WARS2, COX6B1,
RAVER2, AMD1, RPN1, MRPL47, VPS45, DICER1, GMNN, DDX51, UQCR10, IPO7, EFR3A, NDUFA6, CLASRP, GTF2H2, CEP350, NDUFAF2, SERBP1, TAF6L, B4GALT7, ZNF705D, PREPL, KRTAP10-4, ANXA8, VARS2, H2BC17,
PARS2, TBC1D20, CFAP47, NDUFA11, BMPR1A, MTG1, NDUFAF1, NGLY1, PLCB4, CCNL1, PDE6H, AGAP6, POU2F1, HIGD2A, MED29, PSTK, SART1, UBA6, POLR3D, RAB6A, GEN1, KLRC4, FOXK1, METTL17, UNC50,
PPP2CA, NUBPL, INTS13, YPEL5, BFSP1, MIX23, POLRMT, SLC25A5, COG4, MRPS31, CXCL2, POLR1G, SLC25A26, NBAS, TIMM23, TIPRL, CCNYL1, IL17RA, H2AC4, LCE5A, MRPL2, ARL1, RBSN, SLC25A33, ATP5MJ,
COX15, FOXF1, EEFSEC, SFTA2, DCTN4, STX5, WDR74, GAB4, MRPL32, PDAP1, UFSP2, NFYB, TIMM22, ECSIT, GABPB1, YME1L1, NUMA1, MRPS34, DNAH7, MRPS2, PDCD6IP, UFL1, INTS10, SMCHD1, BTAF1,
C12orf75, ATP5PO, CLTRN, MRPL28, UTP3, TUBA3D, ACTB, NDUFC1, DDI2, AURKAIP1, BTF3, SCO1, MRPL23, INTS15, SUPT20H, MRPS26, COX20, NHLRC2, NGRN, PDSS1, RPUSD3, SUPT4H1, MCMBP, TRAPPC2L, RTN4IP1,
MRPL37, MRPS16, VCX2, SPANXN5, CENPH, BCS1L, DIP2B, POTEG, SOX9, MRPS22, SURF6, ATP11B, NASP, PRPF39, TRMT10C, ZNF354B, SNRPC, TTC4, CAP1, RTRAF, H1-2, TAF8, ULBP2, MRPL50, MED8,
MARS2, GFM1, MRPL9, COX6C, SLC4A7, NOC4L, MRPL10, FNTB, DUSP12, COA6, EXTL3, NDUFA1, PNISR, MAGED4, TMEM258, POT1, CTC1, WAPL, WDR48, MRPS27, KIFBP, H2AC20, DRD5, GRB14, DHX30,
IDH3A, DDA1, ELAVL1, CCDC144NL, TSEN15, CEP55, ASB7, SUGT1, EIF1AY, EIF3H, FARS2, RGPD2, NCKAP5L, ALG12, YARS2, TIPARP, COX18, NDUFA10, MRPL38, SLC39A10, TM2D2, NELFE, RNF4, HSPA13, HNRNPA1,
OXA1L, RAB1B, BOLA3, SKP2, TRAIP, F8A3, MRPL44, IBA57, MRPL15, RPS6KA6, DPH1, MRPL57, ZNF143, MRPS17, RNF223, ZNHIT3, ISCA1, CTDNEP1, TSEN2, SCO2, TAF2, SLC30A9, CUL2, EARS2, LUZP2,
TGIF1, DOHH, PTPMT1, COQ3, DARS2, MRPL16, PABIR1, COQ5, TBCC, HLA-B, DMAC2, ADAR, DNMT1, H3C1, ACIN1, MBTPS2, POLR1E, MRPS15, MRPL43, METAP2, NDUFAF7, CAMSAP2, MTG2, LRPPRC, ITGAV,
FASTKD5, ALG13, CDIN1, FXN, CTU1, CFL1, SRF, CHD4, METAP1, PARN, RNF19A, CHCHD1, INTS14, TRMT6, ZNF236, OIP5, MRPL33, SRP14, ATP5MF, ZNF705G, MRPS6, EEF1G, NKAPD1, CWF19L2, EP400,
GET3, EXOSC10, LANCL3, LSM10, MRPL49, GLRX5, RMI1, CENPO, PIH1D2, POLG2, MRPL18, GATB, KRAS, PPRC1, CNTNAP3B, TTF1, ATXN7L3, ADAMTSL4, UFC1, WNK1, AASDHPPT, SEC16A, NDUFS3, GTF3C5, STIP1,
TELO2, UBE2N, ADAT3, UQCRB, UBA5, NDUFB1, NAF1, ATP5PF, MTRF1L, NDUFA5, KDM8, ARL10, EXOC5, CYCS, NDUFAF8, STYX, MRPL45, XCL1, PER3, SOS1, MRPL11, DDX28, NEMF, GPHRB, MNAT1,
AIRIM, MRPS35, PPP1R14C, MRPL20, MRPL58, ATP11C, TM2D1, MT1A, RARS2, KRT8, THAP11, TSFM, HIGD1A, NDUFS5, WDR83, COX8A, HCCS, GFM2, TRUB2, SSX5, RIMBP3B, EAPP, DNAJC16, MRPL17, DGCR6,
PTBP1, MED19, NDUFB7, UQCC2, UQCRC2, ZNHIT6, CELSR2, INTS12, HUS1, MRPS9, MRPS30, EDF1, NDOR1, NDUFA8, NDUFS1, RBM7, PRCC, NCK1, UBR5, H2AC18, COX14, ATP5PB, ELP6, DIS3, BAG4,
H2AC12, SRP72, NDUFAF6, TPI1, CTU2, TRMT61A, ATP5F1C, SARS2, KIF14, SLC33A1, RCC1L, PRORP, EAF1, UQCC1, ZFC3H1, TFDP1, MRPS18C, HNRNPCL1, TIMMDC1, TBL1XR1, FEN1, MRE11, HEATR3, PUM3, RAB24,
ZC3H10, GTF2H3, COQ2, EBPL
